Organism: Homo sapiens
Source: BloodGen3 blood transcription modules
Method: co-expression across 16 blood transcriptome conditions

Genes (91):
RBSN, CUL2, ACVR1, USP24, ZSCAN32, APPBP2, ASNSD1, INTS15, DENR, UBE3C, ANKRD49, PRPSAP1, SLC35E1, CHD8, KLHL9, FXR1, ARHGEF7, MACF1, OMA1, ZNF830, GNPTG, HECTD1, AP3M1, PABIR2, EIF4G1,
PROSER1, MSH6, RAB3GAP1, AGGF1, ASB3, FAM13B, SMARCC1, GMEB2, TBP, POLR2B, KHDC4, LEMD3, SMC3, MRPS10, HS.475334, HS.92308, SLC30A7, ANGEL2, ZNF598, VPS36, BAG5, KIAA1191, WASHC5, PCM1, LOC400027, TNPO2,
SLTM, ABRAXAS2, BTBD6, ZBED5, REV1, SRRM1, RPS6KB1, DDX23, TFAM, TRAPPC11, INTS10, CEP44, PUM1, COQ8A, STK26, PCNX4, CCDC117, MKRN2, USP16, KANSL3, ZNF721, TAF4, RAB22A, DMTF1, COA5,
DERL1, TMEM41B, CERS6, HEATR5B, MTIF2, RIMOC1, ZNF274, ATOSA, CDK13, ERCC5, CLK2, SCFD1, PAXBP1, ACBD3, HNRNPC

Module: M12.5 Protein modification
Module aggregate: A3
